# TG(14:1(9Z)/22:5(4Z,7Z,10Z,13Z,16Z)/22:1(13Z))

Organism: Homo sapiens
Source: Harmonizome dataset HMDB Metabolites of Enzymes
Set type: metabolite
Association: protein-metabolite associations by manual literature curation
Measurement: association by literature curation

Genes (34):
- APOA5 (apolipoprotein A5)
- LPL (lipoprotein lipase)
- DGAT2 (diacylglycerol O-acyltransferase 2)
- CPT1B (carnitine palmitoyltransferase 1B)
- APOE (apolipoprotein E)
- CES1 (carboxylesterase 1)
- CPT1A (carnitine palmitoyltransferase 1A)
- PLB1 (phospholipase B1)
- MOGAT1 (monoacylglycerol O-acyltransferase 1)
- MOGAT2 (monoacylglycerol O-acyltransferase 2)
- PNLIPRP2 (pancreatic lipase related protein 2 (gene/pseudogene))
- DGAT1 (diacylglycerol O-acyltransferase 1)
- CETP (cholesteryl ester transfer protein)
- MOGAT3 (monoacylglycerol O-acyltransferase 3)
- PNPLA3 (patatin like domain 3, 1-acylglycerol-3-phosphate O-acyltransferase)
- APOA4 (apolipoprotein A4)
- P4HB (prolyl 4-hydroxylase subunit beta)
- PNPLA4 (patatin like domain 4, phospholipase and triacylglycerol lipase)
- LIPE (lipase E, hormone sensitive type)
- CEL (carboxyl ester lipase)
- SLC27A1 (solute carrier family 27 member 1)
- MTTP (microsomal triglyceride transfer protein)
- PNLIPRP1 (pancreatic lipase related protein 1)
- MGLL (monoglyceride lipase)
- LIPF (lipase F, gastric type)
- LIPC (lipase C, hepatic type)
- APOB (apolipoprotein B)
- CD36 (CD36 molecule (CD36 blood group))
- PNLIP (pancreatic lipase)
- APOC3 (apolipoprotein C3)
- CPT2 (carnitine palmitoyltransferase 2)
- APOA1 (apolipoprotein A1)
- LIPA (lipase A, lysosomal acid type)
- LIPG (lipase G, endothelial type)

Link: http://www.hmdb.ca/metabolites/HMDB48236
